microRNA set: Serrated adenoma
Species: Homo sapiens
Database: miEAA, MNDR precursor

microRNAs (2):
- hsa-mir-1283-1
- hsa-mir-218-1
